negative regulation of phenotypic switching
Mus musculus, Gene Ontology annotations

Any process that stops, prevents or reduces the frequency, rate or extent of phenotypic switching.

Identifier: GO:1900240
Synonyms: down regulation of phenotypic switching; down-regulation of phenotypic switching; downregulation of phenotypic switching
Parent terms: is a negative regulation of cellular process; is a regulation of phenotypic switching
Regulates: negatively regulates phenotypic switching
Aspect: biological process
Evidence codes: IEA electronic annotation; ISO sequence orthology

Genes annotated directly (2):
- Dnmt1 (DNA methyltransferase 1): involved in, IEA; ISO
- Fgf9 (fibroblast growth factor 9): involved in, ISO
